response to X-ray (GO:0010165)
Mus musculus, miEAA, GO Annotations indirect mature

microRNAs (44):
mmu-let-7b-5p mmu-miR-10a-5p mmu-miR-10b-5p mmu-miR-1192 mmu-miR-1195 mmu-miR-1199-5p mmu-miR-129-5p mmu-miR-132-3p mmu-miR-138-5p mmu-miR-139-5p mmu-miR-155-5p mmu-miR-1946a mmu-miR-1955-5p mmu-miR-19b-3p mmu-miR-212-3p mmu-miR-23a-3p mmu-miR-26a-5p mmu-miR-27a-3p mmu-miR-290a-5p mmu-miR-292a-5p mmu-miR-298-5p mmu-miR-3059-5p mmu-miR-3065-5p mmu-miR-3082-5p mmu-miR-3089-5p
mmu-miR-30e-5p mmu-miR-328-3p mmu-miR-329-3p mmu-miR-339-5p mmu-miR-3473c mmu-miR-362-3p mmu-miR-378a-3p mmu-miR-425-5p mmu-miR-466q mmu-miR-495-3p mmu-miR-5135 mmu-miR-546 mmu-miR-665-3p mmu-miR-686 mmu-miR-706 mmu-miR-709 mmu-miR-759 mmu-miR-804 mmu-miR-876-5p
